Organism: Caenorhabditis elegans
Source: Gene Ontology annotations
Aspect: cellular component
Evidence codes: IBA biological aspect of ancestor

Genes annotated directly: part of, IBA (6):
- cya-1 (G2/mitotic-specific cyclin-A1)
- cya-2 (Cyclin-like domain-containing protein)
- F08F1.9 (Cyclin-like domain-containing protein)
- T07F10.5 (BRCT domain-containing protein)
- T12C9.7
- T24A6.1 (GNAT family N-acetyltransferase)

GO term: cyclin A2-CDK2 complex
A protein complex consisting of cyclin A2 and cyclin-dependent kinase 2 (CDK2). Cyclins are characterized by periodicity in protein abundance throughout the cell cycle. Cyclin-dependent kinases represent a family of serine/threonine protein kinases that become active upon binding to a cyclin regulatory partner.
Identifier: GO:0097124
Parent terms: is a cyclin-dependent protein kinase holoenzyme complex
